Phenotype: haploproficient (part 4 of 5)
Species: Saccharomyces cerevisiae S288C
Database: Saccharomyces Genome Database phenotype annotations
Description: The heterozygous diploid displays an increased growth rate relative to a diploid that is homozygous wild type at that locus.
Identifier: APO:0000330
Parent terms: is a fitness
Aspect: observable

Genes whose perturbation gives this phenotype, continued:
- PDA1: null, heterozygous diploid, competitive growth, conditions that mimic Phase II of a batch fermentation (equi PMID:24040173
- ATG11: null, heterozygous diploid, competitive growth, turbidostat growth in FPM medium, Relative growth score: 0.0051 PMID:22244311
- PEX21: null, heterozygous diploid, competitive growth, turbidostat growth in FPM medium, Relative growth score: 0.004 PMID:22244311
- CCC2: null, heterozygous diploid, competitive growth, turbidostat growth in FPM medium, Relative growth score: 0.003 PMID:22244311
- YDL068W: null, heterozygous diploid, competitive growth, turbidostat growth in FPM medium, Relative growth score: 0.0051 PMID:22244311
- MNN14: null, heterozygous diploid, competitive growth, turbidostat growth in FPM medium, Relative growth score: 0.0037 PMID:22244311
- PEX3: null, heterozygous diploid, competitive growth, turbidostat growth in FPM medium, Relative growth score: 0.0056 PMID:22244311
- CDA2 (chitin deacetylase CDA2): null, heterozygous diploid, competitive growth, turbidostat growth in FPM medium, Relative growth score: 0.003 PMID:22244311
- MSH2: null, heterozygous diploid, competitive growth, turbidostat growth in FPM medium, Relative growth score: 0.0048 PMID:22244311; null, heterozygous diploid, competitive growth, conditions that mimic Phase I of a batch fermentation (equiv PMID:24040173
- SRN2: null, heterozygous diploid, competitive growth, turbidostat growth in FPM medium, Relative growth score: 0.0043 PMID:22244311
- RRT2: null, heterozygous diploid, competitive growth, turbidostat growth in FPM medium, Relative growth score: 0.0027 PMID:22244311
- MLP2: null, heterozygous diploid, competitive growth, turbidostat growth in FPM medium, Relative growth score: 0.0046 PMID:22244311
- YJL135W: null, heterozygous diploid, competitive growth, turbidostat growth in FPM medium, Relative growth score: 0.0058 PMID:22244311
- YIP4: null, heterozygous diploid, competitive growth, turbidostat growth in FPM medium, Relative growth score: 0.0125 PMID:22244311
- AAC1: null, heterozygous diploid, competitive growth, conditions that mimic Phase II of a batch fermentation (equi PMID:24040173
- MID1 (Mid1p): null, heterozygous diploid, competitive growth, turbidostat growth in FPM medium, Relative growth score: 0.0025 PMID:22244311
- THI73: null, heterozygous diploid, competitive growth, turbidostat growth in FPM medium, Relative growth score: 0.0049 PMID:22244311
- DRN1 (Drn1p): null, heterozygous diploid, competitive growth, conditions that mimic Phase II of a batch fermentation (equi PMID:24040173
- MAL32: null, heterozygous diploid, competitive growth, conditions that mimic Phase II of a batch fermentation (equi PMID:24040173
- YNL140C: null, heterozygous diploid, competitive growth, turbidostat growth in FPM medium, Relative growth score: 0.0049 PMID:22244311
- YLR112W: null, heterozygous diploid, competitive growth, turbidostat growth in FPM medium, Relative growth score: 0.0017 PMID:22244311
- SEC28: null, heterozygous diploid, competitive growth, conditions that mimic Phase I of a batch fermentation (equiv PMID:24040173
- FIR1: null, heterozygous diploid, competitive growth, turbidostat growth in FPM medium, Relative growth score: 0.0062 PMID:22244311
- YBL083C: null, heterozygous diploid, competitive growth, turbidostat growth in FPM medium, Relative growth score: 0.007 PMID:22244311
- MRPL35: null, heterozygous diploid, competitive growth, turbidostat growth in FPM medium, Relative growth score: 0.0051 PMID:22244311
- HAT1: null, heterozygous diploid, competitive growth, turbidostat growth in FPM medium, Relative growth score: 0.005 PMID:22244311
- PEX4: null, heterozygous diploid, competitive growth, turbidostat growth in FPM medium, Relative growth score: 0.0056 PMID:22244311
- DSE2 (Dse2p): null, heterozygous diploid, competitive growth, turbidostat growth in FPM medium, Relative growth score: 0.0091 PMID:22244311
- PHO87 (SPX domain-containing inorganic phosphate transporter): null, heterozygous diploid, competitive growth, conditions that mimic Phase I of a batch fermentation (equiv PMID:24040173
- AHC2: null, heterozygous diploid, competitive growth, conditions that mimic Phase I of a batch fermentation (equiv PMID:24040173
- RPL43B: null, heterozygous diploid, competitive growth, conditions that mimic Phase II of a batch fermentation (equi PMID:24040173
- RTF1: null, heterozygous diploid, competitive growth, turbidostat growth in FPM medium, Relative growth score: 0.007 PMID:22244311
- YNL043C: null, heterozygous diploid, competitive growth, turbidostat growth in FPM medium, Relative growth score: 0.0101 PMID:22244311
- PRP39: null, heterozygous diploid, competitive growth, turbidostat growth in FPM medium, Relative growth score: 0.0045 PMID:22244311
- YNL092W: null, heterozygous diploid, competitive growth, turbidostat growth in FPM medium, Relative growth score: 0.0028 PMID:22244311
- PUT3: null, heterozygous diploid, competitive growth, turbidostat growth in FPM medium, Relative growth score: 0.0029 PMID:22244311
- AZF1: null, heterozygous diploid, competitive growth, turbidostat growth in FPM medium, Relative growth score: 0.0036 PMID:22244311
- GUS1: null, heterozygous diploid, competitive growth, turbidostat growth in FPM medium, Relative growth score: 0.0097 PMID:22244311
- VID28: null, heterozygous diploid, competitive growth, turbidostat growth in FPM medium, Relative growth score: 0.0027 PMID:22244311; null, heterozygous diploid, competitive growth, conditions that mimic Phase II of a batch fermentation (equi PMID:24040173
- FAR10: null, heterozygous diploid, competitive growth, turbidostat growth in FPM medium, Relative growth score: 0.0123 PMID:22244311
- NMA2 (nicotinamide-nucleotide adenylyltransferase NMA2): null, heterozygous diploid, competitive growth, turbidostat growth in FPM medium, Relative growth score: 0.0048 PMID:22244311
- PGS1: null, heterozygous diploid, competitive growth, turbidostat growth in FPM medium, Relative growth score: 0.0033 PMID:22244311
- GLR1: null, heterozygous diploid, competitive growth, turbidostat growth in FPM medium, Relative growth score: 0.0053 PMID:22244311
- PIB1: null, heterozygous diploid, competitive growth, turbidostat growth in FPM medium, Relative growth score: 0.004 PMID:22244311
- BUD14: null, heterozygous diploid, competitive growth, conditions that mimic Phase II of a batch fermentation (equi PMID:24040173
- SWC5: null, heterozygous diploid, competitive growth, turbidostat growth in FPM medium, Relative growth score: 0.0042 PMID:22244311
- EFM2: null, heterozygous diploid, competitive growth, conditions that mimic Phase I of a batch fermentation (equiv PMID:24040173
- DGA1: null, heterozygous diploid, competitive growth, turbidostat growth in FPM medium, Relative growth score: 0.003 PMID:22244311
- YLF2: null, heterozygous diploid, competitive growth, conditions that mimic Phase II of a batch fermentation (equi PMID:24040173
- LDS2: null, heterozygous diploid, competitive growth, turbidostat growth in FPM medium, Relative growth score: 0.0075 PMID:22244311
- SMC5: null, heterozygous diploid, competitive growth, turbidostat growth in FPM medium, Relative growth score: 0.0047 PMID:22244311
- CSE1: null, heterozygous diploid, competitive growth, turbidostat growth in FPM medium, Relative growth score: 0.0149 PMID:22244311
- TSC11 (TORC2 complex subunit TSC11): null, heterozygous diploid, competitive growth, turbidostat growth in FPM medium, Relative growth score: 0.014 PMID:22244311
- BIO5: null, heterozygous diploid, competitive growth, turbidostat growth in FPM medium, Relative growth score: 0.0081 PMID:22244311
- SWI1: null, heterozygous diploid, competitive growth, turbidostat growth in FPM medium, Relative growth score: 0.0071 PMID:22244311
- YGL218W: null, heterozygous diploid, competitive growth, turbidostat growth in FPM medium, Relative growth score: 0.0028 PMID:22244311
- CST26: null, heterozygous diploid, competitive growth, turbidostat growth in FPM medium, Relative growth score: 0.0023 PMID:22244311
- VPS5: null, heterozygous diploid, competitive growth, turbidostat growth in FPM medium, Relative growth score: 0.0032 PMID:22244311
- NGR1: null, heterozygous diploid, competitive growth, turbidostat growth in FPM medium, Relative growth score: 0.0037 PMID:22244311
- HVG1: null, heterozygous diploid, competitive growth, turbidostat growth in FPM medium, Relative growth score: 0.0074 PMID:22244311
- PKR1: null, heterozygous diploid, competitive growth, conditions that mimic Phase II of a batch fermentation (equi PMID:24040173
- RPL17A: null, heterozygous diploid, competitive growth, conditions that mimic Phase I of a batch fermentation (equiv PMID:24040173
- MOB2: null, heterozygous diploid, competitive growth, turbidostat growth in FPM medium, Relative growth score: 0.0039 PMID:22244311
- YDL050C: null, heterozygous diploid, competitive growth, turbidostat growth in FPM medium, Relative growth score: 0.0032 PMID:22244311
- YNR061C: null, heterozygous diploid, competitive growth, turbidostat growth in FPM medium, Relative growth score: 0.004 PMID:22244311
- ARL1: null, heterozygous diploid, competitive growth, turbidostat growth in FPM medium, Relative growth score: 0.0065 PMID:22244311; null, heterozygous diploid, competitive growth, conditions that mimic Phase II of a batch fermentation (equi PMID:24040173
- PGC1: null, heterozygous diploid, competitive growth, turbidostat growth in FPM medium, Relative growth score: 0.0069 PMID:22244311
- HOG1: null, heterozygous diploid, competitive growth, turbidostat growth in FPM medium, Relative growth score: 0.0029 PMID:22244311
- TPI1 (triose-phosphate isomerase TPI1): null, heterozygous diploid, competitive growth, conditions that mimic Phase II of a batch fermentation (equi PMID:24040173
- ZRT2: null, heterozygous diploid, competitive growth, turbidostat growth in FPM medium, Relative growth score: 0.0057 PMID:22244311
- SAM37 (SAM complex subunit SAM37): null, heterozygous diploid, competitive growth, turbidostat growth in FPM medium, Relative growth score: 0.0088 PMID:22244311
- TPS3: null, heterozygous diploid, competitive growth, turbidostat growth in FPM medium, Relative growth score: 0.0029 PMID:22244311
- TDA1: null, heterozygous diploid, competitive growth, turbidostat growth in FPM medium, Relative growth score: 0.0078 PMID:22244311
- CDC34: null, heterozygous diploid, competitive growth, turbidostat growth in FPM medium, Relative growth score: 0.0116 PMID:22244311
- MUP3: null, heterozygous diploid, competitive growth, conditions that mimic Phase II of a batch fermentation (equi PMID:24040173
- APE3: null, heterozygous diploid, competitive growth, conditions that mimic Phase I of a batch fermentation (equiv PMID:24040173
- NUP133: null, heterozygous diploid, competitive growth, turbidostat growth in FPM medium, Relative growth score: 0.006 PMID:22244311
- COA6: null, heterozygous diploid, competitive growth, turbidostat growth in FPM medium, Relative growth score: 0.008 PMID:22244311
- PDE1: null, heterozygous diploid, competitive growth, turbidostat growth in FPM medium, Relative growth score: 0.0117 PMID:22244311
- MAL33: null, heterozygous diploid, competitive growth, conditions that mimic Phase I of a batch fermentation (equiv PMID:24040173
- NGL1: null, heterozygous diploid, competitive growth, turbidostat growth in FPM medium, Relative growth score: 0.0122 PMID:22244311
- PER1: null, heterozygous diploid, competitive growth, conditions that mimic Phase I of a batch fermentation (equiv PMID:24040173
- YFS1: null, heterozygous diploid, competitive growth, turbidostat growth in FPM medium, Relative growth score: 0.0064 PMID:22244311
- PDR10: null, heterozygous diploid, competitive growth, turbidostat growth in FPM medium, Relative growth score: 0.0028 PMID:22244311
- SEC26: null, heterozygous diploid, competitive growth, turbidostat growth in FPM medium, Relative growth score: 0.0044 PMID:22244311
- YFL013W-A: null, heterozygous diploid, competitive growth, turbidostat growth in FPM medium, Relative growth score: 0.0098 PMID:22244311
- YGL260W: null, heterozygous diploid, competitive growth, conditions that mimic Phase II of a batch fermentation (equi PMID:24040173
- MEH1: null, heterozygous diploid, competitive growth, turbidostat growth in FPM medium, Relative growth score: 0.0032 PMID:22244311
- SEN15: null, heterozygous diploid, competitive growth, conditions that mimic Phase II of a batch fermentation (equi PMID:24040173
- YGR228W: null, heterozygous diploid, competitive growth, turbidostat growth in FPM medium, Relative growth score: 0.0042 PMID:22244311
- RPL37B: null, heterozygous diploid, competitive growth, turbidostat growth in FPM medium, Relative growth score: 0.0051 PMID:22244311
- PTC6: null, heterozygous diploid, competitive growth, conditions that mimic Phase I of a batch fermentation (equiv PMID:24040173
- BNI5: null, heterozygous diploid, competitive growth, conditions that mimic Phase I of a batch fermentation (equiv PMID:24040173
- LAG2: null, heterozygous diploid, competitive growth, turbidostat growth in FPM medium, Relative growth score: 0.0048 PMID:22244311
- NKP2: null, heterozygous diploid, competitive growth, turbidostat growth in FPM medium, Relative growth score: 0.0097 PMID:22244311
- YCR087W: null, heterozygous diploid, competitive growth, conditions that mimic Phase I of a batch fermentation (equiv PMID:24040173
- ELO2: null, heterozygous diploid, competitive growth, conditions that mimic Phase I of a batch fermentation (equiv PMID:24040173
- PST2: null, heterozygous diploid, competitive growth, turbidostat growth in FPM medium, Relative growth score: 0.0068 PMID:22244311; null, heterozygous diploid, competitive growth, conditions that mimic Phase II of a batch fermentation (equi PMID:24040173
- YIL028W: null, heterozygous diploid, competitive growth, conditions that mimic Phase II of a batch fermentation (equi PMID:24040173
- PZF1: null, heterozygous diploid, competitive growth, turbidostat growth in FPM medium, Relative growth score: 0.0021 PMID:22244311
- YNL013C: null, heterozygous diploid, competitive growth, turbidostat growth in FPM medium, Relative growth score: 0.0054 PMID:22244311
- ZAP1 (Zap1p): null, heterozygous diploid, competitive growth, turbidostat growth in FPM medium, Relative growth score: 0.006 PMID:22244311
- RPG1: null, heterozygous diploid, competitive growth, conditions that mimic Phase II of a batch fermentation (equi PMID:24040173
- YDR262W: null, heterozygous diploid, competitive growth, turbidostat growth in FPM medium, Relative growth score: 0.0031 PMID:22244311
- APL3: null, heterozygous diploid, competitive growth, turbidostat growth in FPM medium, Relative growth score: 0.0046 PMID:22244311
- YPR003C (uncharacterized protein): null, heterozygous diploid, competitive growth, turbidostat growth in FPM medium, Relative growth score: 0.003 PMID:22244311
- TRE2: null, heterozygous diploid, competitive growth, turbidostat growth in FPM medium, Relative growth score: 0.0039 PMID:22244311
- YMR052C-A: null, heterozygous diploid, competitive growth, turbidostat growth in FPM medium, Relative growth score: 0.0097 PMID:22244311
- UPA2: null, heterozygous diploid, competitive growth, turbidostat growth in FPM medium, Relative growth score: 0.005 PMID:22244311
- EAF5: null, heterozygous diploid, competitive growth, turbidostat growth in FPM medium, Relative growth score: 0.0038 PMID:22244311
- LSP1: null, heterozygous diploid, competitive growth, turbidostat growth in FPM medium, Relative growth score: 0.0083 PMID:22244311
- SET4: null, heterozygous diploid, competitive growth, turbidostat growth in FPM medium, Relative growth score: 0.0071 PMID:22244311
- NHA1: null, heterozygous diploid, competitive growth, turbidostat growth in FPM medium, Relative growth score: 0.0037 PMID:22244311
- MET6: null, heterozygous diploid, competitive growth, turbidostat growth in FPM medium, Relative growth score: 0.008 PMID:22244311
- PNO1: null, heterozygous diploid, competitive growth, turbidostat growth in FPM medium, Relative growth score: 0.007 PMID:22244311
- NVJ2: null, heterozygous diploid, competitive growth, turbidostat growth in FPM medium, Relative growth score: 0.0046 PMID:22244311
- KEX1: null, heterozygous diploid, competitive growth, turbidostat growth in FPM medium, Relative growth score: 0.0062 PMID:22244311
- BUL1: null, heterozygous diploid, competitive growth, turbidostat growth in FPM medium, Relative growth score: 0.0089 PMID:22244311
- IRC23: null, heterozygous diploid, competitive growth, turbidostat growth in FPM medium, Relative growth score: 0.0037 PMID:22244311
- CRS5: null, heterozygous diploid, competitive growth, turbidostat growth in FPM medium, Relative growth score: 0.0051 PMID:22244311
- DXO1: null, heterozygous diploid, competitive growth, turbidostat growth in FPM medium, Relative growth score: 0.0035 PMID:22244311
- RDH54: null, heterozygous diploid, competitive growth, turbidostat growth in FPM medium, Relative growth score: 0.0034 PMID:22244311
- FKH1: null, heterozygous diploid, competitive growth, conditions that mimic Phase II of a batch fermentation (equi PMID:24040173
- CNM1: null, heterozygous diploid, competitive growth, turbidostat growth in FPM medium, Relative growth score: 0.0022 PMID:22244311
- IOC3: null, heterozygous diploid, competitive growth, turbidostat growth in FPM medium, Relative growth score: 0.0029 PMID:22244311
- YDR249C: null, heterozygous diploid, competitive growth, turbidostat growth in FPM medium, Relative growth score: 0.0034 PMID:22244311
- ESC1 (Esc1p): null, heterozygous diploid, competitive growth, turbidostat growth in FPM medium, Relative growth score: 0.0083 PMID:22244311
- REC104 (Rec104p): null, heterozygous diploid, competitive growth, turbidostat growth in FPM medium, Relative growth score: 0.0137 PMID:22244311
- MEP1: null, heterozygous diploid, competitive growth, turbidostat growth in FPM medium, Relative growth score: 0.0063 PMID:22244311
- YLR046C: null, heterozygous diploid, competitive growth, turbidostat growth in FPM medium, Relative growth score: 0.009 PMID:22244311
- SSB1: null, heterozygous diploid, competitive growth, conditions that mimic Phase II of a batch fermentation (equi PMID:24040173
- AIM20: null, heterozygous diploid, competitive growth, turbidostat growth in FPM medium, Relative growth score: 0.0042 PMID:22244311
- YLR101C: null, heterozygous diploid, competitive growth, turbidostat growth in FPM medium, Relative growth score: 0.0024 PMID:22244311
- HIS6: null, heterozygous diploid, competitive growth, turbidostat growth in FPM medium, Relative growth score: 0.0038 PMID:22244311
- REC8: null, heterozygous diploid, competitive growth, turbidostat growth in FPM medium, Relative growth score: 0.003 PMID:22244311
- MPA43: null, heterozygous diploid, competitive growth, conditions that mimic Phase II of a batch fermentation (equi PMID:24040173
- ERO1 (ER oxidoreductin): null, heterozygous diploid, competitive growth, turbidostat growth in FPM medium, Relative growth score: 0.0105 PMID:22244311
- HEM1 (5-aminolevulinate synthase): null, heterozygous diploid, competitive growth, turbidostat growth in FPM medium, Relative growth score: 0.0028 PMID:22244311
- LAM6: null, heterozygous diploid, competitive growth, turbidostat growth in FPM medium, Relative growth score: 0.0028 PMID:22244311
- HTL1: null, heterozygous diploid, competitive growth, conditions that mimic Phase I of a batch fermentation (equiv PMID:24040173
- YJL022W: null, heterozygous diploid, competitive growth, turbidostat growth in FPM medium, Relative growth score: 0.0029 PMID:22244311
- YMR181C: null, heterozygous diploid, competitive growth, turbidostat growth in FPM medium, Relative growth score: 0.0079 PMID:22244311
- YNR048W (putative aminophospholipid translocase regulatory protein): null, heterozygous diploid, competitive growth, turbidostat growth in FPM medium, Relative growth score: 0.005 PMID:22244311
- SKO1: null, heterozygous diploid, competitive growth, turbidostat growth in FPM medium, Relative growth score: 0.0084 PMID:22244311
- SPO22: null, heterozygous diploid, competitive growth, conditions that mimic Phase II of a batch fermentation (equi PMID:24040173
- MNL2: null, heterozygous diploid, competitive growth, turbidostat growth in FPM medium, Relative growth score: 0.0151 PMID:22244311
- DSS4: null, heterozygous diploid, competitive growth, turbidostat growth in FPM medium, Relative growth score: 0.0041 PMID:22244311
- YFL015C (uncharacterized protein): null, heterozygous diploid, competitive growth, turbidostat growth in FPM medium, Relative growth score: 0.003 PMID:22244311
- RIM9: null, heterozygous diploid, competitive growth, turbidostat growth in FPM medium, Relative growth score: 0.0067 PMID:22244311
- IDP1: null, heterozygous diploid, competitive growth, turbidostat growth in FPM medium, Relative growth score: 0.0054 PMID:22244311
- LCL2 (Lcl2p): null, heterozygous diploid, competitive growth, turbidostat growth in FPM medium, Relative growth score: 0.0131 PMID:22244311
- SRP72 (signal recognition particle subunit SRP72): null, heterozygous diploid, competitive growth, turbidostat growth in FPM medium, Relative growth score: 0.0048 PMID:22244311
- TEP1 (putative phosphatidylinositol-3,4,5-trisphosphate 3-phosphatase): null, heterozygous diploid, competitive growth, turbidostat growth in FPM medium, Relative growth score: 0.0062 PMID:22244311
- YBR292C: null, heterozygous diploid, competitive growth, conditions that mimic Phase I of a batch fermentation (equiv PMID:24040173
- CRM1: null, heterozygous diploid, competitive growth, turbidostat growth in FPM medium, Relative growth score: 0.0046 PMID:22244311
- SLA2: null, heterozygous diploid, competitive growth, turbidostat growth in FPM medium, Relative growth score: 0.0043 PMID:22244311
- ICT1: null, heterozygous diploid, competitive growth, turbidostat growth in FPM medium, Relative growth score: 0.0038 PMID:22244311
- END3 (End3p): null, heterozygous diploid, competitive growth, turbidostat growth in FPM medium, Relative growth score: 0.0028 PMID:22244311
- YER084W: null, heterozygous diploid, competitive growth, turbidostat growth in FPM medium, Relative growth score: 0.0057 PMID:22244311
- YBR226C: null, heterozygous diploid, competitive growth, turbidostat growth in FPM medium, Relative growth score: 0.0043 PMID:22244311
- SNO3: null, heterozygous diploid, competitive growth, turbidostat growth in FPM medium, Relative growth score: 0.0087 PMID:22244311
- BUD25 (Bud25p): null, heterozygous diploid, competitive growth, turbidostat growth in FPM medium, Relative growth score: 0.0055 PMID:22244311
- HUR1: null, heterozygous diploid, competitive growth, conditions that mimic Phase I of a batch fermentation (equiv PMID:24040173
- YDR187C: null, heterozygous diploid, competitive growth, turbidostat growth in FPM medium, Relative growth score: 0.0048 PMID:22244311
- ALG1: null, heterozygous diploid, competitive growth, turbidostat growth in FPM medium, Relative growth score: 0.0046 PMID:22244311
- TOM6 (Tom6p): null, heterozygous diploid, competitive growth, turbidostat growth in FPM medium, Relative growth score: 0.0043 PMID:22244311
- YGL235W: null, heterozygous diploid, competitive growth, turbidostat growth in FPM medium, Relative growth score: 0.0045 PMID:22244311
- VPS36: null, heterozygous diploid, competitive growth, turbidostat growth in FPM medium, Relative growth score: 0.0042 PMID:22244311
- AIM46: null, heterozygous diploid, competitive growth, turbidostat growth in FPM medium, Relative growth score: 0.0078 PMID:22244311
- SRL3: null, heterozygous diploid, competitive growth, turbidostat growth in FPM medium, Relative growth score: 0.0032 PMID:22244311
- COQ3: null, heterozygous diploid, competitive growth, turbidostat growth in FPM medium, Relative growth score: 0.0076 PMID:22244311
- LDB16: null, heterozygous diploid, competitive growth, turbidostat growth in FPM medium, Relative growth score: 0.0154 PMID:22244311
- TOP2: null, heterozygous diploid, competitive growth, turbidostat growth in FPM medium, Relative growth score: 0.0042 PMID:22244311
- YGR137W: null, heterozygous diploid, competitive growth, turbidostat growth in FPM medium, Relative growth score: 0.0057 PMID:22244311
- YLR122C (uncharacterized protein): null, heterozygous diploid, competitive growth, turbidostat growth in FPM medium, Relative growth score: 0.0053 PMID:22244311
- YML047W-A: null, heterozygous diploid, competitive growth, turbidostat growth in FPM medium, Relative growth score: 0.0071 PMID:22244311
- YOR376W: null, heterozygous diploid, competitive growth, turbidostat growth in FPM medium, Relative growth score: 0.0108 PMID:22244311
- MVD1: null, heterozygous diploid, competitive growth, turbidostat growth in FPM medium, Relative growth score: 0.0062 PMID:22244311
- PEP1: null, heterozygous diploid, competitive growth, turbidostat growth in FPM medium, Relative growth score: 0.0057 PMID:22244311
- YJR038C: null, heterozygous diploid, competitive growth, turbidostat growth in FPM medium, Relative growth score: 0.004 PMID:22244311
- MMF1: null, heterozygous diploid, competitive growth, conditions that mimic Phase II of a batch fermentation (equi PMID:24040173
- YKL033W-A: null, heterozygous diploid, competitive growth, turbidostat growth in FPM medium, Relative growth score: 0.0082 PMID:22244311
- COX20: null, heterozygous diploid, competitive growth, turbidostat growth in FPM medium, Relative growth score: 0.0057 PMID:22244311
- NFG1: null, heterozygous diploid, competitive growth, turbidostat growth in FPM medium, Relative growth score: 0.003 PMID:22244311
- YHC3: null, heterozygous diploid, competitive growth, conditions that mimic Phase II of a batch fermentation (equi PMID:24040173
- PRP43: null, heterozygous diploid, competitive growth, turbidostat growth in FPM medium, Relative growth score: 0.0062 PMID:22244311
- YHR095W: null, heterozygous diploid, competitive growth, turbidostat growth in FPM medium, Relative growth score: 0.0037 PMID:22244311
- COX11: null, heterozygous diploid, competitive growth, turbidostat growth in FPM medium, Relative growth score: 0.0044 PMID:22244311
- ARO1: null, heterozygous diploid, competitive growth, conditions that mimic Phase II of a batch fermentation (equi PMID:24040173
- GIM4: null, heterozygous diploid, competitive growth, conditions that mimic Phase II of a batch fermentation (equi PMID:24040173
- YDL016C: null, heterozygous diploid, competitive growth, turbidostat growth in FPM medium, Relative growth score: 0.0041 PMID:22244311
- RPF2: null, heterozygous diploid, competitive growth, turbidostat growth in FPM medium, Relative growth score: 0.0032 PMID:22244311
- MME1: null, heterozygous diploid, competitive growth, turbidostat growth in FPM medium, Relative growth score: 0.0096 PMID:22244311
